Compound: Trans-ACBD
Species: Homo sapiens
Database: Probes & Drugs

Targets (11):
- GRIN2C (glutamate ionotropic receptor NMDA type subunit 2C): biochemical pActivity 6.75
- ALOX15 (arachidonate 15-lipoxygenase): biochemical pActivity 4.7
- GRIN3B (glutamate ionotropic receptor NMDA type subunit 3B): biochemical pActivity 6.75
- KDM4E (lysine demethylase 4E): biochemical pActivity 4.4
- GRIN1 (glutamate ionotropic receptor NMDA type subunit 1): biochemical pActivity 6.75
- FFP: biochemical pActivity 5.3
- GRIN2A (glutamate ionotropic receptor NMDA type subunit 2A): biochemical pActivity 6.75
- FBXO3 (F-box protein 3): biochemical pActivity 5.25
- GRIN2B (glutamate ionotropic receptor NMDA type subunit 2B): biochemical pActivity 6.75
- GRIN3A (glutamate ionotropic receptor NMDA type subunit 3A): biochemical pActivity 6.75
- GRIN2D (glutamate ionotropic receptor NMDA type subunit 2D): biochemical pActivity 6.75
